Organism: Drosophila melanogaster
Source: FlyBase phenotype annotations (phenotypic class, or the anatomical structure affected)

Genes whose perturbation gives this phenotype (1):
- Dhc64C (Dynein heavy chain 64C): Dhc64C<S3372C> (maternal effect) PMID:38949648

Phenotype: mitotic spindle pole
